Ept1
Mus musculus, miEAA, miRTarBase mature

microRNAs (5):
- mmu-miR-136-5p
- mmu-miR-24-3p
- mmu-miR-30e-5p
- mmu-miR-324-3p
- mmu-miR-340-5p
